Organism: Macaca mulatta
Source: Gene Ontology annotations
Aspect: biological process
Evidence codes: IEA electronic annotation

Genes annotated directly: involved in, IEA (5):
TP53, SBDS, LRRC17, LRP5, PTPRC

GO term: bone marrow development
The process whose specific outcome is the progression of the bone marrow over time, from its formation to the mature structure.
Identifier: GO:0048539
Parent terms: is a tissue development; is a hematopoietic or lymphoid organ development; part of bone development
